response to interferon-alpha
Sus scrofa, Gene Ontology annotations

Any process that results in a change in state or activity of a cell or an organism (in terms of movement, secretion, enzyme production, gene expression, etc.) as a result of an interferon-alpha stimulus. Interferon-alpha is a type I interferon.

Identifier: GO:0035455
Synonyms: response to leukocyte interferon; response to lymphoblast interferon; response to lymphoblastoid interferon
Parent terms: is a response to cytokine
Child terms with annotated genes: cellular response to interferon-alpha (6)
Aspect: biological process
Evidence codes: IBA biological aspect of ancestor; IEA electronic annotation

Genes annotated directly: involved in, IEA (4):
- ADAR (adenosine deaminase RNA specific)
- IFNAR2 (interferon alpha and beta receptor subunit 2)
- LAMP3 (lysosome associated membrane protein 3)
- MX2 (MX dynamin like GTPase 2)

Genes annotated directly: involved in, IBA (5):
A0A5G2QA15, IFITM1, LOC100519082, LOC100626247, LOC102161418

Further genes annotated to more specific terms (6):
IFNAR1 RO60 GAS6 AXL GATA3 PDE12
